Cladribine
Homo sapiens, Harmonizome dataset HMDB Metabolites of Enzymes

2'-Deoxyadenosine in which the hydrogen at position 2 on the purine ring has been substituted by chlorine. It inhibits the synthesis and repair of DNA, particularly in lymphocytes and monocytes, and is used as an antimetabolite antineoplastic drug for the treatment of lymphoid malignancies including hairy-cell leukaemia and chronic lymphocytic leukaemia. (Chemical Entities of Biological Interest Ontology, CHEBI_567361)

Link: http://www.hmdb.ca/metabolites/HMDB14387
Set type: metabolite
Association: protein-metabolite associations by manual literature curation
Measurement: association by literature curation

Genes (13):
- POLE3 (DNA polymerase epsilon 3, accessory subunit)
- RRM2B (ribonucleotide reductase regulatory TP53 inducible subunit M2B)
- POLE4 (DNA polymerase epsilon 4, accessory subunit)
- DCK (deoxycytidine kinase)
- SLC22A1 (solute carrier family 22 member 1)
- RRM2 (ribonucleotide reductase regulatory subunit M2)
- ABCG2 (ATP binding cassette subfamily G member 2 (JR blood group))
- SLC22A2 (solute carrier family 22 member 2)
- POLE2 (DNA polymerase epsilon 2, accessory subunit)
- POLA1 (DNA polymerase alpha 1, catalytic subunit)
- RRM1 (ribonucleotide reductase catalytic subunit M1)
- POLE (DNA polymerase epsilon, catalytic subunit)
- PNP (purine nucleoside phosphorylase)
